DNA repair
Candidozyma auris, Gene Ontology annotations

The process of restoring DNA after damage. Genomes are subject to damage by chemical and physical agents in the environment (e.g. UV and ionizing radiations, chemical mutagens, fungal and bacterial toxins, etc.) and by free radicals or alkylating agents endogenously generated in metabolism. DNA is also damaged because of errors during its replication. A variety of different DNA repair pathways have been reported that include direct reversal, base excision repair, nucleotide excision repair, photoreactivation, bypass, double-strand break repair pathway, and mismatch repair pathway.

Identifier: GO:0006281
Parent terms: is a DNA metabolic process; is a DNA damage response
Child terms with annotated genes: recombinational repair (14); DNA synthesis involved in DNA repair (2); base-excision repair (11); nucleotide-excision repair (22); pyrimidine dimer repair (1); mismatch repair (11); double-strand break repair (21); DNA alkylation repair (1); interstrand cross-link repair (7); mitochondrial DNA repair (1); UV-damage excision repair (11)
Aspect: biological process
Evidence codes: IEA electronic annotation

Genes annotated directly: acts upstream of or within, IEA (68):
CJI97_003531, B9J08_002875, CJI97_005149, CJI97_000922, CJI97_000980, B9J08_003574, CJI97_000447, CJI97_004509, B9J08_003862, B9J08_000113, CJI97_004884, CJI97_003659, CJI97_002946, CJI97_004316, CJI97_002932, B9J08_004568, CJI97_002113, B9J08_002675, CJI97_004369, CJI97_005375, B9J08_002025, CJI97_000052, CJI97_005338, MEC1, CJI97_004744,
B9J08_002023, B9J08_000573, CJI97_003175, B9J08_000904, CJI97_002242, CJI97_003528, CJI97_005459, B9J08_001355, B9J08_002890, B9J08_003454, B9J08_001693, B9J08_002845, B9J08_002571, CJI97_004489, CJI97_005136, B9J08_004307, B9J08_005291, B9J08_005065, B9J08_003855, B9J08_000922, B9J08_003457, CJI97_002901, B9J08_002103, CJI97_003611, CJI97_001498,
CJI97_002115, B9J08_000907, B9J08_003535, RAD18, B9J08_004166, CJI97_001447, B9J08_005515, B9J08_002752, CJI97_002724, CJI97_000516, B9J08_004265, CJI97_002214, CJI97_002806, CJI97_004328, CJI97_004230, B9J08_003586, RAD52, B9J08_004044

Further genes annotated to more specific terms (61):
B9J08_000046 B9J08_000162 B9J08_000355 B9J08_000437 B9J08_000741 B9J08_000880 B9J08_000961 B9J08_001105 B9J08_001159 B9J08_001209 B9J08_001258 B9J08_001501 B9J08_001791 B9J08_001960 B9J08_002051 B9J08_002197 B9J08_002385 B9J08_002415 B9J08_002569 B9J08_002647 B9J08_002724 B9J08_003145 B9J08_003272 B9J08_003338 B9J08_003740
B9J08_003938 B9J08_004253 B9J08_004301 B9J08_004463 B9J08_004596 B9J08_004726 B9J08_004736 B9J08_004917 B9J08_005058 B9J08_005241 B9J08_005256 B9J08_005411 B9J08_005418 B9J08_005496 CJI97_000099 CJI97_001261 CJI97_001370 CJI97_001397 CJI97_001530 CJI97_002221 CJI97_002456 CJI97_003055 CJI97_003084 CJI97_003260 CJI97_004488
CJI97_004596 CJI97_004661 CJI97_005001 CJI97_005197 CJI97_005394 CJI97_005440 CJI97_005481 CJI97_005494 CJI97_005578 RAD23 RAD51
